Disease: acrofacial dysostosis Cincinnati type
Species: Rattus norvegicus
Database: Alliance of Genome Resources disease annotations
Description: An acrofacial dysostosis characterized by a spectrum of mandibulofacial dysostosis phenotypes, such as cleft palate, micrognathia, malar flattening, microcephaly and, in some cases, extrafacial skeletal defects. It is that has material basis in heterozygous mutation in the POLR1A gene on chromosome 2p11.
Identifier: DOID:0060353
Synonyms: AFDCIN; Cincinnati type of acrofacial dysostosis
Parent terms: is a autosomal dominant disease; is a acrofacial dysostosis; is a Mandibulofacial Dysostosis
Evidence codes: IEA electronic annotation

Associated genes (1):
- Polr1a (RNA polymerase I subunit A): implicated via orthology, IEA based on POLR1A (Hsa)
